# peptidoglycan immune receptor activity

Organism: Bos taurus
Source: Gene Ontology annotations
Aspect: molecular function
Evidence codes: IBA biological aspect of ancestor; IEA electronic annotation

Combining with a peptidoglycan and transmitting the signal to initiate an innate immune response.

Genes annotated directly (3):
- PGLYRP2 (peptidoglycan recognition protein 2): enables, IBA; IEA
- PGLYRP1 (peptidoglycan recognition protein 1): enables, IBA; IEA
- PGLYRP4 (peptidoglycan recognition protein 4): enables, IBA; IEA

Identifier: GO:0016019
Parent terms: is a pattern recognition receptor activity
